18955564-TableS2a
Homo sapiens, Enrichr library GeneSigDB

Study: PMID:18955564
Set type: gene signatures transcribed from tables of published papers
Resource: https://pubmed.ncbi.nlm.nih.gov/22110038/

Genes (138):
KIR2DL5B, SYN1, ZC3H11D, SPTLC3, SLITRK3, APOBEC3B, KIR3DL1, AVP, TRIM15, PCYT1B, MLC1, NKX2-8, PCDH8, SEZ6L, FSCB, RP11-35N6.1, XK, SLC22A16, NEUROG3, BMP7, LUZP4, SLC6A15, CYP4F2, CDH7, SOX1,
C3AR1, ZNF784, ROPN1, SCARF2, SLC11A2, GPR153, ACP3, SYCE1L, LGR4, CCNJL, ZSCAN10, LCE5A, VWA5B2, PRDM16, AK5, PAQR9, S1PR5, NCR1, CD36, ZCCHC13, SPHKAP, C2orf80, CXCL12, FZD5, KLRD1,
APOBEC3A, PEX10, GLIPR1, HBM, C2CD4B, LPAR3, SH3TC2, KLRC4, RTN4R, H2BC5, KLK13, SLCO4C1, BAX, FCGR3B, KLRC2, SEC14L5, GDNF, CREB5, PTX3, TAC1, HNF1B, KCTD9, CRYGD, BCHE, STOM,
PANX2, CTNNA2, TBKBP1, LDHAL6B, VWC2, ANXA9, GLUL, FCGR3A, ZNF575, KRT86, HPGD, APOH, H2BC26, EPHA6, SSR1, CRYAA, NPTN, DRAXIN, BTBD16, GPR37, WNK2, NUP62CL, AC063977.1, CXCL8, TMT1B,
CTCFL, FCRLB, FAM9A, FNDC3B, TMPRSS12, ERICH3, TEKTL1, SIGLEC11, ADRB1, SCRT2, KLHL13, LINC02907, KCNQ1, FRAT1, EPB42, SYCP1, CCDC83, C2orf78, ADAM30, TYMSOS, KIR2DL4, SPACA5B, TNRC18, PRR15, ZIC1,
MARCO, MS4A5, INSYN2A, KLF16, GPSM3, ST8SIA2, A2M, HES7, FBXL8, SPAG17, CENPB, PRKAR1A, TSBP1
